NEIL1
Homo sapiens, miEAA, NPInter precursor

microRNAs (4):
- hsa-mir-107
- hsa-mir-122
- hsa-mir-222
- hsa-mir-24-1
